TG(16:0/20:0/20:1(11Z))[iso6]
Homo sapiens, Harmonizome dataset HMDB Metabolites of Enzymes

Link: http://www.hmdb.ca/metabolites/HMDB05372
Set type: metabolite
Association: protein-metabolite associations by manual literature curation
Measurement: association by literature curation

Genes (30):
APOC2 CEL CES1 CPT1A CPT1B CPT2 DGAT1 DGAT2 GPAT3 LIPA LIPC LIPE LIPF LIPG LPL MGLL MOGAT1 MOGAT2 MOGAT3 MTTP P4HB PLB1 PLIN4 PNLIP PNLIPRP1
PNLIPRP2 PNLIPRP3 PNPLA2 PNPLA3 PNPLA4
